Microtus xanthognathus: curated Gene Ontology annotations
Source: UniProt-GOA
Evidence codes: ISS sequence or structural similarity

mitochondrial inner membrane (cellular component, GO:0005743)
- MT-CYB (Cytochrome b): located in, ISS
